# PSN1

Organism: Homo sapiens
Source: Harmonizome dataset DepMap CRISPR Gene Dependency
Set type: cell line
Association: gene-cell line associations by sensitivity of cell line to gene knockdown
Measurement: relative cell proliferation

cell line derived from Pancreatic Carcinoma Tumour (Cell Model Passports, SIDM00469)

Genes (370):
SEPTIN6, OR5D18, OR10AG1, OR5W2, PDE4D, OR8B8, CXCL10, TET2, OR8K5, OR6C65, OR2T6, OR13D1, OR5M11, OR52A1, OR6C3, OR1A2, OR51V1, OR5H6, CRISP3, FRG2B, OR5B3, OR5M10, NPFFR2, OR5T3, DUSP5,
OR8G5, RLF, OR8J1, TMPRSS11D, RAET1L, NUTM2F, FKBP3, NIPSNAP2, OR5M9, DEFB131A, OR4B1, TMEM168, ZNF385D, ST3GAL6, YPEL2, METTL8, MTNAP1, ZNF354B, ZNF677, OR2C3, OR8H3, OR5T2, OR10G8, OR5H15, SYT1,
ACVR2A, ZNF248, TDRD1, OR6B3, OCIAD1, OR5H2, PAH, OR5M3, TMPRSS15, ZNF101, ADGRG7, OR6C74, OR4D10, MTARC2, CCDC172, UPK1B, OR4P4, OR10A7, SMARCA1, RPTN, SPATA31A1, OR13H1, OR6C76, OR2L3, PRAMEF1,
CEBPB, OR1L6, LUM, DNAI7, BSPH1, NCOA3, PATE3, DNAJC24, OR51A4, OR51E1, NT5C2, OR4F6, PCDHGA4, OR1J4, RAP2C, PPP1R3A, ANO2, MTSS2, STAU1, TRIM23, LRRN3, OR7E24, CRISP2, CHD1, C14orf39,
SWI5, DEFB125, MICA, SIAH1, CLIC5, OR2G6, ZNF587, ZNF417, NTNG1, CLEC6A, GYPE, TDG, KRTAP4-4, KLC4, WASHC2A, HBE1, OR8I2, GJB5, OR10K1, TRIM49B, SS18, CLRN3, OR4K14, MAGEA1, OR52W1,
ZNF606, OR7C1, ATP1B2, LNP1, OR2L5, OR6K2, NT5C1A, OSBPL1A, LMNTD1, OSTF1, XAGE5, ALDH7A1, SCGB2A2, MINAR2, RXRA, L3MBTL4, NAV3, NCF2, FN3K, PIGT, OR6C1, SHCBP1, OR51B6, OR52E2, OR5B17,
MDGA2, ERGIC2, ACTR3C, IFT46, OR4X1, HRH4, OR4A5, OR2T29, ANXA8L1, ZFP69B, OR2T2, IL31RA, UNC45A, UTP14C, HELLS, GSKIP, RIGI, ASIC2, ABI2, TAFA2, DPH5, RESF1, MAPK1, HSPA13, GARIN2,
OR5A1, OR5T1, PPIAL4G, OR4D11, CCNB3, CLDND1, OR2L2, DEFB135, LYLDT1, PNLIPRP3, METTL2A, OR4D9, IRAK3, NUDT11, LAMTOR1, TEX9, TMEM109, ATXN3, OR4K5, MGAT4C, SPINK5, IFNA7, PPFIBP1, IFNG, ZNF266,
IL1A, ZNF790, OR8B2, SNX13, MT1A, TMEM63B, AZIN2, OR51M1, GIN1, MTCH2, CLEC3A, ZNF627, OR5AC2, GNA13, SPRR4, PWWP3B, KLK2, ZNF563, ZNF562, TM7SF3, CRISP1, OR52L1, COL9A2, OR51I1, FAN1,
ARL14EPL, KDSR, PLN, OR2B6, DENND2C, GJA10, CCDC73, ELMOD2, ARHGEF28, OR1C1, CEMIP2, OR8A1, OR5AS1, GLB1L3, GAS7, PPARG, GRIA1, OR5L2, OR2A14, ZNF737, C1orf94, OR1J1, NMI, DUS4L, ATP5MC3,
POLR2M, FBXW10B, C1orf52, ELMO2, ZNF302, ANKRD22, CTDSPL2, ABCA13, RPL41, IL6, OR52A5, OR2AT4, OR8B3, ID1, CTTNBP2NL, SHOC2, FAM111B, OR7G1, COG5, RAPH1, BAG1, MBD3L1, LILRB3, CYP2J2, OR10G4,
MPHOSPH9, FBXO42, LY6G6C, CLCA1, MANSC4, GALNT1, PNLIPRP1, RAD51AP1, OR1G1, TRIQK, CXXC1, ZNF763, KRTAP11-1, ZNF267, UROS, OR4D2, ANXA1, NT5C3A, RUNX2, SAT2, TSSK3, TSPO2, UBD, ADI1, MARCHF4,
PHF10, ERLIN1, ZNF616, LDHA, LAMP2, SKAP1, OR2T35, CBFB, OR5K3, OR10W1, OR2W1, M6PR, GNB5, ABCD3, BCAR1, OR4K1, ZMYND12, OR14I1, RGS5, FADD, IZUMO3, ZNF776, OR2T4, SPMIP10, ACOT12,
BMPER, ARSK, RABL2A, ZNF675, CDS2, CC2D2B, E2F5, CAPRIN2, RNLS, GSTA5, PDIA3, TCERG1L, MKKS, CCDC50, PEDS1, PLEKHG3, ST6GALNAC3, PABPC4, DPH7, FUBP1, CLEC2A, GML, ADAT1, GLYAT, TAF13,
LRRC59, PAIP2B, LECT2, SEPTIN3, ULK3, PIWIL2, ZNF83, CYP2C8, HIGD1C, IL17F, OR2T5, TMTC1, SLC6A15, CTNNA2, GAGE12H, VPS4A, LRRC1, PPP2R5A, NAALAD2, NMS

Link: https://depmap.org/portal/cell_line/ACH-000320
